ZNF470 (zinc finger protein 470)
Homo sapiens, ChEA3 tissue library, lymphatic

Content: genes co-expressed with the factor in samples of this tissue

Co-expressed genes (300):
ZNF891, DNAL1, CCDC30, HNRNPA1P54, ZNF611, ZNF675, TRIM72, ZNF829, FAM184B, ZNF549, ZNF552, SRGAP1, ZNF554, RP3-449O17.1, AC025335.1, ZNF273, ATCAY, INO80D, IRAK1BP1, BCLAF3, ALG14, ZNF19, SPECC1L-ADORA2A, MAPKAPK5, WTIP,
EVI5, ZNF431, LCLAT1, PHLPP2, ETFBKMT, ANKRD20A3P, IYD, KIAA2012, IFT38, EIF2AK3, SLC35E3, ZNF788P, ZNF37A, ARHGAP11B, SLC16A10, TRMT44, LCN15, ZNF417, LCOR, ZNF426, ZNF773, SYP, TIRAP, LMTK2, RP11-648O15.1,
RO60, CTD-2554C21.2, SLITRK5, ZNF571, LRIG2, TMEM212, TULP4, FAM227A, ZNF383, RAD50, SLC9A7, CA5B, CSPG4P12, PKD2L2, LRRC37A3, ZNF765, ZNF774, HTN1, FRRS1L, VDAC1P8, TET3, ZNF814, ZNF382, RSKR, ZNF471,
ZSCAN5A, ZNF543, GUSBP2, ZNF525, ERCC6L2, RP11-515E23.1, TSPAN10, METTL6, PGBD4, AVL9, ZNF850, USP49, FAABTP, POU2F1, RIC1, ZNF14, PFN1P2, SCIMP, RGP1, ACBD7, SSTR2, ZNF627, UNC80, VPS53, GCC2,
BRWD3, ERCC4, HMBOX1, GLB1L3, C2orf92, ZNF490, PDP2, PUS7L, AMZ1, FBXW11, ZNF736, AGO2, TANGO2, ZBTB20, ZNF26, ZNF141, STK4, ZNF43, SPRING1, WHAMMP3, CDKL5, OLA1P3, LRRC8B, NMNAT1, KNOP1,
SYNPO2L, EPB41L4A, EFCAB11, PTENP1, RP3-454G6.2, ZNF716, ZNF652, TTC21B, GDPGP1, RP11-307A17.2, YLPM1, ZC3H6, DUOX1, LMNTD1, KRAS, GTF2IP7, ADGRE1, CHST12, DLEU1, ACOT11, ASB18, LIMD1, OR7D2, ZNF605, ZNF518B,
SHF, TNFRSF10A, ZFP14, ZNF778, KRABD5, ZNF264, SACK1F, RP11-2I17.1, SBF2, ARHGEF38, ZNF766, TMEM213, PGM5P2, NANOG, KANSL1L, PIKFYVE, MEF2C, CHRNB2, RP11-58E21.1, RXYLT1, INTS6, CROCCP3, FSIP2, HLA-L, ZNF699,
KB-1980E6.2, STX6, ALG10, ZNF404, RP11-74M13.4, TMED7-TICAM2, SLC26A8, SMYD4, MRLN, TPH2, RP11-453N18.1, MTERF1, FAM221A, GANC, LRCH3, PCDHB11, KLHL8, FAM228B, NIPBL, TSSK2, GAPVD1, C1orf167, TPTEP1, RP11-583F2.1, ZNF624,
MCF2L2, IBA57, ZBTB8B, GABPB2, TEX9, DNAJC27, ZFP42, ELK4, EFCAB13, CCDC125, METTL2B, PRELID3A, CLCC1, RSU1P2, LRRD1, RP11-551L14.4, NSUN3, C12orf76, GPR157, EFR3B, KIF3A, NUDT3, DMAC2L, STXBP4, NBPF3,
KIF27, ZNF283, ODAD1, ZNF177, PGGT1B, NRDE2, NOS2P3, EMC3-AS1, ASH1L, ANKEF1, AGO1, ZNF442, ZNF430, KCNC4, RAD54L2, ZYG11A, ZDBF2, SBNO1, FOXK1, TAF1, NKAPP1, FOXN3, GALR1, PHACTR1, MLANA,
SPDYE6, ZNF506, AK9, PAQR7, AC156455.2, PICK1, BTBD7, DUSP19, BIRC6, SUZ12P1, AKAP13, ZNF793, IPO5P1, USP6NL, ZNF813, ESYT3, IGSF5, SLC35A3, AKT3, ZNF519, CTD-2207L17.1, TCP11L2, MTF1, ZNF208, RP11-646I6.3,
GDPD1, TNRC6B, RP1-76C18.1, NXNL2, SLC16A7, TIAM2, RAD51D, SCG3, CDK12, GNRHR2, H2BP1, RP11-497H16.7, SMG1, TPTE2P2, RPLP0P2, RP11-10O17.1, RP11-467J12.4, NSD3, ZNF667, COL9A1, RP11-93O17.2, CLN5, RP11-252A24.2, DET1, RP11-1277A3.2
